GO term: positive regulation of synaptic transmission
Species: Canis lupus familiaris
Database: Gene Ontology annotations
Description: Any process that activates or increases the frequency, rate or extent of synaptic transmission, the process of communication from a neuron to a target (neuron, muscle, or secretory cell) across a synapse.
Identifier: GO:0050806
Synonyms: up regulation of synaptic transmission; up-regulation of synaptic transmission; upregulation of synaptic transmission
Parent terms: is a positive regulation of cell communication; is a positive regulation of signaling; is a modulation of chemical synaptic transmission
Regulates: positively regulates chemical synaptic transmission
Child terms with annotated genes: positive regulation of neurotransmitter secretion (4); positive regulation of synaptic transmission, cholinergic (1); positive regulation of synaptic transmission, dopaminergic (1); positive regulation of synaptic transmission, GABAergic (7); positive regulation of synaptic transmission, glutamatergic (11); positive regulation of synaptic transmission, glycinergic (1); long-term synaptic potentiation (20); positive regulation of neuromuscular synaptic transmission (1); positive regulation of long-term synaptic potentiation (5)
Aspect: biological process
Evidence codes: IBA biological aspect of ancestor; IEA electronic annotation

Genes annotated directly (1):
- NMU (neuromedin U): involved in, IBA; IEA

Genes annotated directly: involved in, IEA (13):
CLSTN2, CLSTN3, GRIK2, IQSEC2, KCTD13, LGI1, LOC479600, RIMS1, RIMS2, RIMS3, RIMS4, SORCS3, TNF

Further genes annotated to more specific terms (46):
- EPHB2 (EPH receptor B2)
- AKAP5 (A-kinase anchoring protein 5)
- NOG (noggin)
- MIR421 (microRNA mir-421)
- KIF5B (kinesin family member 5B)
- GRIN2D (glutamate ionotropic receptor NMDA type subunit 2D)
- SHANK3 (SH3 and multiple ankyrin repeat domains 3)
- SLC7A10 (solute carrier family 7 member 10)
- MIR95 (microRNA mir-95)
- ARRB2 (arrestin beta 2)
- CCR2 (C-C motif chemokine receptor 2)
- CACNG4 (calcium voltage-gated channel auxiliary subunit gamma 4)
- SLC24A1 (solute carrier family 24 member 1)
- NPS (neuropeptide S)
- CCL2 (C-C motif chemokine ligand 2)
- ZDHHC12 (zinc finger DHHC-type palmitoyltransferase 12)
- MIR320 (microRNA mir-320)
- MIR545 (microRNA mir-545)
- GRIN2A (glutamate ionotropic receptor NMDA type subunit 2A)
- MIR342 (microRNA mir-342)
- SLC8A3 (solute carrier family 8 member A3)
- NLGN2 (neuroligin 2)
- MIR324 (microRNA mir-324)
- ZDHHC3 (zinc finger DHHC-type palmitoyltransferase 3)
- NALCN (sodium leak channel, non-selective)
- CRHR1 (corticotropin releasing hormone receptor 1)
- CHRNA7 (cholinergic receptor nicotinic alpha 7 subunit)
- MIR433 (microRNA mir-433)
- CACNG8 (calcium voltage-gated channel auxiliary subunit gamma 8)
- GRIN2C (glutamate ionotropic receptor NMDA type subunit 2C)
- CACNG3 (calcium voltage-gated channel auxiliary subunit gamma 3)
- CACNG7 (calcium voltage-gated channel auxiliary subunit gamma 7)
- RAPSN (receptor associated protein of the synapse)
- NFATC4 (nuclear factor of activated T cells 4)
- GPR158 (G protein-coupled receptor 158)
- STX1B (syntaxin 1B)
- CHRD (chordin)
- CACNG5 (calcium voltage-gated channel auxiliary subunit gamma 5)
- CRHR2 (corticotropin releasing hormone receptor 2)
- CACNG2 (calcium voltage-gated channel auxiliary subunit gamma 2)
- LGMN (legumain)
- STX4 (syntaxin 4)
- NLGN1 (neuroligin 1)
- SLC24A2 (solute carrier family 24 member 2)
- GRIN2B (glutamate ionotropic receptor NMDA type subunit 2B)
- BGLAP (bone gamma-carboxyglutamate protein)
